Organism: Homo sapiens
Source: ChEA3 tissue library, brain
Content: genes co-expressed with the factor in samples of this tissue

Co-expressed genes (300):
YBX1, RPL28, MARCKSL1, RPL11, RPS17, RPS16, SLC25A6, PCBP2, TCF3, RPL27, RPL32, RPL24, PPDPF, RPL18, RPL10A, RPL35A, RPL37, RPL36, RPL14, RPL22, CISD3, MIDN, PCBP1, RPS20, RPS23,
RPS13, ILF3, RPL12, PABPC1, ISYNA1, RPL35, RPL17, BTF3, SMARCA4, H3-3A, RPL6, HNRNPUL1, RPLP2, RPS26, FUS, RPS10, NACA, PTBP1, RPS21, CTB-63M22.1, RPL7A, NOP53, MTA1, RPS2, RPL38,
FAU, RP11-621K7.1, RPL18A, RPL30, RPL13, RPL13A, RPL31, RPL19, EIF3F, FAM110A, UBE2I, WIZ, RPS29, ANP32B, RPS8, RPSA, ZNF90, SMARCD1, GATAD2A, CSNK1E, RP11-452G18.2, CFL1, PRMT1, RPS15, HES4,
KDELR1, FBL, NR2F1, MSI1, RP11-36C20.1, IGF2BP1, RPL37A, RPS4X, HMGN1, RANBP1, AC006386.1, AC012005.1, GNB2, RPL23, EIF4A1, RPL26, RPS9, UBA52, RP11-864N7.2, RPS27, RPL8, KHSRP, RPL27A, SERF2, RPL10,
RPS28, DPYSL5, IGDCC3, RPL23A, MDK, RPS7, PTMS, BRI3, LRRC75A, RPL4, RGMA, AC018738.2, RP11-314A20.1, NME4, TKT, AC016739.2, CCNK, VANGL2, RPL17-C18orf32, ATP5F1AP2, FOXP4, RPS5, RPS18, EEF2, KHDRBS1,
RPS12, TUBB2B, PHB2, ATXN2L, HNRNPM, HNRNPD, AC010970.2, MEX3A, PPP4C, NR2F2, H1-10, RP11-290O12.1, RPS6, ATP5MG, HNRNPAB, ACTG1, RAD9A, IRX2, SERBP1, TSPAN18, U66059.29, RPS19, SBK1, ANAPC11, AC090498.1,
RPL31P57, RPL12P38, TRIR, NACA4P, CBX1, PSMA7, GSTA5, RP11-11A9.1, RPL36A, LRRC3C, DDAH2, TMA7, DTX4, SNRPF, BAGE5, RPLP1, RPS24, RPS25, CD24, RNF122, MACROH2A2, LOC401913, FGFBP3, RP11-349G13.2, COX5A,
RPL23AP17, RPS12P5, RP11-326C3.4, RALY, RP3-476K8.4, OR6Q1, RPS3, GYPC, HINT1, ODC1, PABPN1, RPL36AL, RP11-302I18.1, GATC, OR7L1P, RPL36A-HNRNPH2, AC073850.6, ATF4, CTD-2248H3.1, RPLP0P2, ATP5F1E, TYMS, SLC25A3, OR51A9P, H2AX,
KDM6B, GHC-602D8.2, RP11-11A9.2, CCR12P, RPL13AP3, ZNF428, RP11-234N17.1, AC092566.1, PRELID1, CENPV, TRBV24OR9-2, UQCRFS1P3, MZT2B, EIF3H, GADD45GIP1, RPS14, PIGL, MED15P4, RPL29, MIF, TRBV23OR9-2, HNRNPA3, SNRPFP4, RACK1, RPS28P7,
RP11-167P23.2, BMP15, SF3B4, RPL9P15, LOC102724594, OR2AF1P, OR5M8, RP11-149P14.1, RP11-160C18.4, RP11-449D8.3, CARHSP1, RP11-810H18.1, LMNB2, UGT2B24P, BORCS8P1, ZFP36L1, NUCLEOLIN, CHD4, RP11-182J1.11, PPP1R14B, UGT2A3P7, OR5G3, CTC-233O10.1, RP11-168P6.2, EEF1A1P40,
RPS4XP22, DAQB-143M3.10, CYP46A4P, RP11-669M2.2, RP11-580J4.1, RPL41, DUSP21, SLC29A4P2, MTND5P34, SELENOH, FGFR3P6, RP11-170L3.2, CYCSP49, CTA-85E5.7, NDUFA5P8, AGBL5, AC010492.4, RBM3, IGKV6D-21, FAM231C, RP11-618I10.3, IGKV3-7, GPR32P1, RP11-790I12.6, UGT1A2P,
PAGE3, TTYH3, AC010184.1, AC068831.12, RP11-392L5.2, NDUFS6, RP11-123G9.1, RP11-1324A7.2, AC073135.7, SEPTIN14P13, SEPTIN14P3, SEPT14P9, SLC25A15P1, RP11-357E16.1, HMGN1P9, RP11-169I9.2, RP11-575M4.1, RP11-541H12.1, RP5-1014O16.1, RP11-464I4.1, SLC25A1P2, RP11-1H8.6, TAS2R2, OR10AG1, MRPS35P2

Transcription factor: PCGF2 (polycomb group ring finger 2)
